Organism: Mus musculus
Source: miEAA, GO Annotations indirect mature

microRNAs (37):
mmu-miR-1195 mmu-miR-1199-5p mmu-miR-1896 mmu-miR-1933-3p mmu-miR-1b-5p mmu-miR-297b-3p mmu-miR-298-5p mmu-miR-3076-5p mmu-miR-3089-5p mmu-miR-3100-3p mmu-miR-3105-3p mmu-miR-374c-5p mmu-miR-431-5p mmu-miR-466a-3p mmu-miR-466b-3p mmu-miR-466c-3p mmu-miR-466d-3p mmu-miR-466d-5p mmu-miR-466e-3p mmu-miR-466i-5p mmu-miR-466k mmu-miR-466m-3p mmu-miR-466n-3p mmu-miR-466o-3p mmu-miR-466p-3p
mmu-miR-467g mmu-miR-542-3p mmu-miR-665-3p mmu-miR-669e-5p mmu-miR-669m-3p mmu-miR-679-5p mmu-miR-703 mmu-miR-706 mmu-miR-709 mmu-miR-804 mmu-miR-876-5p mmu-miR-881-3p

microRNA set: pyridoxal phosphate biosynthetic process (GO:0042823)
